positive regulation of heterochromatin formation (GO:0031453)
Homo sapiens, miEAA, GO Annotations indirect mature

microRNAs (158):
hsa-miR-524-5p, hsa-miR-378g, hsa-miR-3916, hsa-miR-361-5p, hsa-miR-8085, hsa-miR-4486, hsa-miR-6800-5p, hsa-miR-664a-3p, hsa-miR-885-5p, hsa-miR-4257, hsa-miR-370-5p, hsa-miR-29a-3p, hsa-miR-5582-5p, hsa-miR-6500-3p, hsa-miR-374b-5p, hsa-miR-3187-5p, hsa-miR-4307, hsa-miR-1285-3p, hsa-miR-4296, hsa-miR-6894-5p, hsa-miR-5787, hsa-miR-4267, hsa-miR-103a-3p, hsa-miR-5186, hsa-miR-4441,
hsa-miR-23b-3p, hsa-miR-6721-5p, hsa-miR-765, hsa-miR-6785-5p, hsa-miR-30d-3p, hsa-miR-4328, hsa-miR-3175, hsa-miR-6731-5p, hsa-miR-939-5p, hsa-miR-3150a-3p, hsa-miR-4505, hsa-miR-210-3p, hsa-miR-10b-5p, hsa-miR-376a-3p, hsa-miR-7976, hsa-miR-6860, hsa-miR-762, hsa-miR-6757-3p, hsa-miR-591, hsa-miR-223-3p, hsa-miR-6856-5p, hsa-miR-4713-5p, hsa-miR-93-3p, hsa-miR-149-3p, hsa-miR-92b-3p,
hsa-miR-6825-5p, hsa-miR-6856-3p, hsa-miR-450b-3p, hsa-miR-622, hsa-miR-33a-3p, hsa-miR-4705, hsa-miR-2909, hsa-miR-369-3p, hsa-miR-2116-3p, hsa-miR-4760-3p, hsa-miR-4290, hsa-miR-200c-3p, hsa-miR-6859-5p, hsa-miR-4731-5p, hsa-miR-3125, hsa-miR-4447, hsa-miR-8081, hsa-miR-4728-5p, hsa-miR-205-3p, hsa-miR-6883-5p, hsa-miR-4772-5p, hsa-miR-548c-3p, hsa-miR-5692b, hsa-miR-892b, hsa-miR-6804-5p,
hsa-miR-375-3p, hsa-miR-7154-3p, hsa-miR-455-3p, hsa-miR-4314, hsa-miR-3158-3p, hsa-miR-769-3p, hsa-miR-612, hsa-miR-92a-3p, hsa-miR-2681-5p, hsa-miR-766-5p, hsa-miR-615-3p, hsa-miR-3189-3p, hsa-miR-579-3p, hsa-miR-6763-5p, hsa-miR-5001-5p, hsa-miR-302d-3p, hsa-miR-5591-3p, hsa-miR-668-3p, hsa-miR-6081, hsa-miR-1180-3p, hsa-miR-26b-5p, hsa-miR-6802-5p, hsa-miR-8071, hsa-miR-6847-5p, hsa-miR-345-3p,
hsa-miR-5586-5p, hsa-miR-500b-5p, hsa-miR-4265, hsa-miR-302b-3p, hsa-miR-378a-5p, hsa-miR-150-5p, hsa-miR-4519, hsa-miR-6754-5p, hsa-miR-5088-5p, hsa-miR-3663-3p, hsa-miR-30a-3p, hsa-miR-6742-5p, hsa-miR-155-5p, hsa-miR-124-3p, hsa-miR-6872-3p, hsa-miR-4668-5p, hsa-miR-944, hsa-miR-4446-3p, hsa-miR-20b-5p, hsa-miR-6759-5p, hsa-miR-6849-3p, hsa-miR-302a-3p, hsa-miR-30e-3p, hsa-miR-5190, hsa-miR-660-5p,
hsa-miR-5010-3p, hsa-miR-224-5p, hsa-miR-1296-5p, hsa-miR-218-5p, hsa-miR-7977, hsa-miR-1-3p, hsa-miR-1343-5p, hsa-miR-3150b-3p, hsa-miR-372-3p, hsa-miR-6779-3p, hsa-miR-5692c, hsa-miR-4322, hsa-miR-5696, hsa-miR-4270, hsa-miR-212-5p, hsa-miR-2113, hsa-miR-4492, hsa-miR-5189-5p, hsa-miR-664b-3p, hsa-miR-6796-5p, hsa-miR-362-5p, hsa-miR-4784, hsa-miR-532-3p, hsa-miR-3151-5p, hsa-miR-4472,
hsa-miR-374a-5p, hsa-miR-208a-5p, hsa-miR-491-5p, hsa-miR-211-3p, hsa-miR-4498, hsa-miR-4762-5p, hsa-miR-208b-5p, hsa-miR-638
